# advanced sleep phase syndrome 1

Organism: Homo sapiens
Source: GenCC gene-disease validity submissions

Genes (1):
- PER2 (period circadian regulator 2): limited (unknown, Labcorp Genetics (formerly Invitae)) PMID:11232563 PMID:21324900; limited (autosomal dominant, PanelApp Australia) PMID:10408444 PMID:11232563

Identifier: MONDO:0011442
